# retinitis pigmentosa 96

Organism: Homo sapiens
Source: GenCC gene-disease validity submissions

Genes (1):
- SAG (S-antigen visual arrestin): strong (autosomal dominant, Labcorp Genetics (formerly Invitae)) PMID:119608 PMID:9501883

Identifier: MONDO:0859367
